Gene list: Uvula (IX), molecular layer
Species: Mus musculus (genes given as human orthologs)
Database: Harmonizome dataset Allen Brain Atlas Adult Mouse Brain Tissue Gene Expression Profiles
Set type: tissue
Association: gene-tissue associations by differential expression of gene across tissues
Measurement: gene expression by in situ hybridization

High expression (952):
DLL4, DACT1, SDR42E1, CLTRN, ZBTB42, HSD11B1, TEX11, TBC1D4, DIPK1C, SPAG5, RNFT1, LOC100505767, CCNK, DUSP10, MSS51, GPR37L1, VIM, MYBPC1, USP33, EQTN, PIGG, SAT1, ETNPPL, C1orf146, PLEKHG2,
AP2A1, CELF4, SFXN5, HSPA14, SLC67A2, SGMS1, TRMT13, DDIT3, SLC25A40, DAO, GDF10, FAM107B, HOATZ, FRMPD4, UBE2L3, TSPAN31, SLC22A4, ARHGEF37, TLR7, CDH5, FOXP4, C12orf56, SLC1A6, C20orf141, KIT,
LHX1, RUNX3, INPP4A, PAQR6, FAM117A, PACSIN3, STK36, INTS11, CNDP2, MIA3, CLCA4, EN2, XPO5, ALDOC, SESTD1, SLC35D1, RNF19B, PPP1R18, FOXK2, MRPL9, TIMP4, TPP2, PFAS, TNS3, ZNF182,
SLC4A4, PDCL, STRN3, FRY, ETFA, NT5M, SLC38A5, ZBTB24, TRPC3, CORO2B, HBEGF, PRPF38B, SLC6A1, KCTD12, CXCL14, SYNE2, FAM107A, SPSB1, NPFF, PIGS, RNF112, GRM4, TMEM201, A2M, CERK,
IPO5, ABCA12, ST8SIA5, DIPK2A, EXTL2, PLK5, WT1, RDH11, CBLN1, RGS5, KATNB1, SLC20A2, PPP1R17, RELN, AQP4, OR1S1, KCNN3, B3GALNT2, SLC50A1, LRIG1, KRT84, MTO1, HCN4, DIPK1B, PCSK4,
FMO4, CEP120, PHC2, VPS33B, KMT2A, KCNIP4, SLC1A3, GRID2, COL8A1, SFXN4, COL4A5, MRPS25, NCBP3, JUP, GPR180, LCORL, ZNF865, PDE5A, LFNG, PGF, PIGK, AUTS2, LOC100507656, NREP, INTU,
EXOC6B, HES3, ID4, GRIA4, PTPN13, SELENON, PSMB2, SYNDIG1, VN1R4, PCP2, SLC7A10, TSPAN11, RMDN3, THSD7A, TMEM256, KRABD3, TESK1, HERC3, PTCHD4, MTCL1, MFSD11, ASB2, CALU, CCL11, CASQ2,
FAAP100, DNER, MPEG1, CDH22, HPCAL1, CEP126, SELENOS, ARAP1, GJA1, SLC25A18, TM2D2, TMEM225, HOMER3, SLC9B1, MTSS1, CFD, PLA2G7, FNIP2, PREX2, TFCP2L1, ATP2A3, DIRAS2, PAX6, AIFM3, GID4,
PCDHGA10, MRTFB, TBX20, GLDC, OR10C1, CATSPER1, CLDN4, KRT76, GRIK2, LY6G5B, CASR, ZIC1, PLIN2, PGPEP1L, HOPX, POLR3K, ZIC3, LCAT, PLCB3, CLDN5, DACH1, GJB6, LGI4, DRG2, SLC7A11,
SMARCC2, HYLS1, BTG1, PCDHGA1, TRPM8, SVIL, ACOT2, DOCK11, STRIP2, LGALS9B, SMC3, PLEKHD1, DGKZ, BCAN, CDH18, OTX2, ARHGAP5, ANO6, HIPK2, RUSC1, KRT27, CDC42EP4, CRHR1, PTPRZ1, MTSS2,
CA7, B3GNT5, MFRP, PHACTR2, CEP76, SRRM4, ARRB1, NFKB1, FBXL19, PSD2, PLTP, AHCTF1, GNG13, PTAR1, PIKFYVE, PTPRR, CNR1, DCDC1, OR1L8, RASA4, EGFL8, METRN, FGD3, ARHGAP26, TMOD3,
PRSS57, CARD6, TUBGCP4, NTM, WIF1, SLC24A4, EML5, PDE9A, EDNRB, TBX3, ABLIM1, FAM78B, KHNYN, LRRFIP1, SLC13A4, SCFD1, TNIP3, CSDC2, RNF215, KCNA6, THEMIS, H4C16, RNF135, CYTIP, SEL1L,
GBP2, CDH15, MICOS10, ETV1, ARHGAP20, STK17B, APH1B, SYTL3, FBXL3, KL, SPARC, UAP1L1, PHGDH, LTBP4, ZNF142, ARHGAP31, P2RX4, PLXDC1, ELL2, DNAH6, SLC41A3, OR4K1, PCDHGC3, ARL4C, PVALB,
KLF2, ZNF516, RPGR, ZBTB7B, DCN, HEPACAM2, DUS3L, B9D1, GSKIP, CCL25, STAC, ID3, CALHM2, ASTN2, WHRN, ITGA3, ATG3, BHMT2, NID1, RNH1, ATP1A2, PAXBP1, KCNK13, C1GALT1C1, AKR1B1,
RADIL, PHACTR3, PRKG1, RBM39, RLIG1, CACNA1G, NRG2, SEMA6D, CLDND1, TOB1, AFF1, POLR1B, TEX261, HTR5A, TSPAN9, DCUN1D5, ASPH, CBLL1, CADM3, CASP8AP2, IER3, SEC61A1, STEAP2, ALS2, CDK17,
RGS8, ITPRIPL2, ZNF385A, CNPY1, PLPP6, FRMD4A, KCTD2, MOS, CYTH3, MPP3, ACAT1, PPM1B, FRMD5, DAP, ABCD3, EFHB, UCN, TTLL5, INPP5E, THEM4, PCOLCE, TCIRG1, WIZ, RIMS3, ADAP2,
HDAC8, PPT2, PCSK6, PPP1R16B, NUP35, TFAP2B, TMEM47, FGF7, GPR63, SEMA3A, FNDC5, ACBD4, ITPKB, PCGF2, NWD1, ADAD2, ZNF799, WFDC5, LIG3, HCN1, IFT57, TXLNG, KCNJ10, BCAR1, TMEM109,
ARHGAP29, NEUROD1, WSCD2, PTPRB, ORAI3, MMUT, GM2A, SNRK, MAST1, RORA, PDE1C, RCOR2, SNED1, MTCH2, NPR2, GOLIM4, NTN3, PHACTR4, CEP85, PPARD, MED30, SLC9A3, FN1, CHN2, CHERP,
CTBP2, CXCR1, INPP5A, UNC5C, LHX5, PEX13, SAXO5, PORCN, KCNT1, MIER3, CBLN3, DGKD, SLC35C1, REG3G, HCN3, GNS, GSAP, PSEN2, ZBTB46, OPTN, CDK5RAP2, HIF3A, FGFR4, CCDC28B, RIMKLB,
PHF3, HOXC5, GIT2, CDH1, NALF1, MYF5, SHISA6, RPRD1B, RYR1, UBASH3B, METTL3, GNAQ, BLTP1, SYNE1, TMEM145, PPTC7, TJP2, MMP24, OGG1, ZDHHC14, PMM2, CHM, CPEB1, IQCF5, OAT,
RELA, GPATCH8, BAG4, RUSF1, EOGT, BRD10, OPRD1, KNDC1, MARS1, RPH3A, HTR1B, LAPTM4B, ODF2, KITLG, ELF3, PCDHGA5, NR1I2, PLXNB2, G6PD, GRIN1, APPL2, ATN1, PCDHGA3, KCNC1, SNRNP200,
TVP23A, GLI1, SMG1, UBTF, AGTRAP, PRDM16, ECM2, PITPNM3, C5orf15, LMNB2, LHPP, EMC7, CNPPD1, DFFB, PCDHGC4, AQP5, JAM2, DNM3, GORASP2, LOC100506944, PTPN9, PIGT, NAT8B, IL16, AMIGO1,
EPAS1, PKP3, ZNF346, SERPINH1, TST, FZD4, KHSRP, YIF1B, PLXDC2, EOMES, DAB2, CLSTN2, COX17, PITPNM1, DCAF4, TM6SF1, PIM1, TMEM243, MAPK1IP1L, LYZ, CDC42BPA, GALNT13, TRMT9B, CCL3L3, ACYP1,
ST3GAL2, SLC12A6, CHRNB1, PPP6R2, SSB, DUSP5, VWCE, H1-2, ZNF687, IGFBP3, AKT2, CHD7, STAP2, GAL3ST3, THRSP, POGK, PDP2, ITGA11, FNBP1, ZNF717, DOCK9, ADAMTS16, GRIN2C, TNC, ZNF445,
TSPAN14, COXFA4L2, THOC2, PHF2, DCK, TRAPPC11, NWD2, GAREM2, LUZP2, SLC39A12, SMOX, UBN2, GLCCI1, ANKRD6, HSPBAP1, ATF5, CHGB, SGMS2, ITGB1BP1, RBL2, ODR4, MSI1, CEP192, ARGLU1, EEF1AKMT1,
TMEM33, RRP15, ZNF560, PROK2, MRPL49, JRKL, RXYLT1, SEPTIN1, PIDD1, CDKN1B, FSHR, SERINC2, RFX4, TMEM69, UBXN7, ZC3H6, DNMT1, LAMA1, SPRY3, DPF3, MRGPRG, CACNA2D2, MYORG, NUP98, HTRA1,
IDE, TSPAN15, PPFIA1, PHYH, INTS6, MAPKAPK2, PDHX, MYEF2, BCAR3, TULP3, KDM6A, BCLAF3, FAM167A, SCNN1B, SLC35F2, MLC1, SLMAP, WDR20, OGFRL1, LVRN, PRSS38, ANKUB1, DBI, SELENOV, CEP72,
EIF5, ACSBG1, VLDLR, SELENOI, ARHGEF26, EMP1, S1PR3, TSPAN8, PCDHAC2, SCG3, SPTB, HECTD4, DTX1, MESP2, HEPACAM, EXPH5, GNAO1, EXOSC1, MLLT6, PCDHGA8, PROM1, PAX2, PLEKHG6, ORAI2, SNX17,
GRM1, LINGO3, CCDC90B, MLPH, CCNO, COL1A2, PSPC1, PAPPA2, DEGS1, VASN, MTUS1, SRD5A2, NMRAL1, SMPDL3A, SPECC1, FREM1, EPHB4, LMX1A, CFL1, FRRS1L, GML, MYPOP, PMEPA1, LXN, WNT3,
ATP2B3, CDON, MRPS15, AGPAT2, SPIRE1, ATP1A4, MAVS, SLC2A1, PCBP4, MICB, SALL3, MYO10, KRT16, MGAT5, APOOL, IMPA1, CLEC16A, MAX, HUNK, COL8A2, DGKE, AP3S2, LURAP1, GTF2H2, UGCG,
MFSD12, CYP26B1, TMBIM1, MIGA1, MYO7A, CNN3, RBPJL, PRSS45P, NTN4, RGL3, TAF2, DPP10, ITGA6, THAP12, AP1AR, ZIC2, INHBB, GAD1, SLC7A8, SH2D1B, IRX4, CEP295NL, ZNF846, TMF1, PIGC,
HK2, MDGA2, ZFP36L1, MXRA8, STEAP1, LGR4, LOC101929469, CREG1, PIEZO1, PUM2, PCDHGA7, RDH5, DNAJC9, CDK1, LGALS4, HDAC10, EBI3, PLPBP, CA8, ZNF3, RAD17, LRRC63, CLCN7, NAAA, LRP8,
EFEMP1, ZNF567, VTN, BPIFB2, AASS, MYH13, MS4A1, TMEM202, MIDN, NTN1, RPS6KA1, BRF1, OPA3, CDR2, COL5A1, FLT1, MMP25, COLEC12, ATXN7L1, MRGPRX4, CRAMP1, CDCP1, APOA5, ZNF385B, OPHN1,
ZNF780B, SMARCD2, CD9, TCFL5, BOC, RAB3D, UBE2G2, MCC, GPRC5C, DMXL1, OAS3, SCARB1, SMARCAL1, NRL, CTDSP1, CLMN, NDRG2, GRB7, PCDHGA9, INPP4B, PBX1, ZNF12, FGFR2, PEA15, ABCG1,
PI16, MEGF10, NOBOX, TRAPPC8, TRIM29, CELSR1, PRKCD, IGLON5, NADK, TMEM89, TLNRD1, ANKS6, H1-0, ATP13A3, SKI, MYBPC3, SON, KCNJ8, AATF, GJD4, MEGF11, NUP153, PYCR1, TMEM94, SDHD,
C1orf198, BRPF1, PLEKHO1, THRAP3, UQCC6, TAAR9, RGMA, F2R, VPS26B, ELMOD1, KRT71, TEX55, ZNF521, PRDX5, KIRREL2, SRSF2, DAGLA, USP28, PRDM14, MED1, TPRKB, CFAP126, AIG1, POLDIP2, CNKSR3,
PKD2L2, RO60, RPSA, RPS6KA5, ICMT, C1orf21, GJB4, PARP10, HIGD1B, LRCH1, RASL11B, CRKL, PEPD, TMEM238, ALDH1L1, SEC31B, MGAT4B, KCTD18, SRD5A3, FBXL5, GPBP1L1, TNFSF8, GNGT1, PCDHGA4, IMPDH1,
IBTK, INSRR, RNF41, ZNRF4, CCDC88A, GPBAR1, CRTAM, RAB43, ZNF219, TESPA1, CDKN1A, GRID2IP, AGFG2, NGRN, SLC8B1, TMX3, PTPRM, REC114, PTGER1, SEPTIN2, B3GNT2, SCYL2, HOXA5, VPS13B, FURIN,
R3HDML, FBXO33

Low expression (636):
PAFAH1B2, SNRNP70, LITAF, FBXO45, EIF3B, GNB1, BROX, CETN2, REXO2, XXYLT1, FBXO32, VPS37C, SPP2, MTERF1, HSD17B4, MISP, RPS15, LYRM2, LMBR1, PNOC, SLC15A2, MRPL12, TBC1D10B, PUS10, EIF3M,
NUP42, ARL5A, UBE2H, NTMT1, PHF23, ERLIN1, SPACA4, METTL8, COG2, AKAP10, ASPDH, FAM241B, YIPF4, CAAP1, RNF144B, TSLIG3C, TCL1A, RIOK2, NLE1, PKN1, MAGEB16, OBP2B, NUDC, DDI2, SMPD4,
GLE1, ASIC4, CMTR1, TOR1B, NUDT2, MRPL36, HSD17B13, NSUN2, TUBA1B, COX7A2, RNF180, DACT2, PHKA2, SSH3, NVL, TRAPPC6B, AMACR, WDR91, KCNMB3, STRIP1, RAD54L, GRIN2B, ISCA1, RNF2, GRPR,
EXTL1, RHBDD2, DYNC1LI1, LMBRD1, DUS1L, ARR3, ELOVL3, MTIF2, ACTL6B, RPL35, NXT1, PANK1, DISC1, BCL2L2, NARS2, RAB17, YME1L1, EXOSC2, RABIF, GPS2, FEZF2, DOK3, MICAL2, REEP3, ADAT1,
TOX3, GTF2H1, ACP2, TREX1, SASS6, PPIF, CHD1L, DHRS11, APPBP2, FERMT1, VTI1B, AUP1, GDPGP1, HOOK2, POC1A, HACE1, MMADHC, DR1, GGT7, FANCE, SFXN2, SIRT3, S100G, PCDH10, TARS1,
TWSG1, TXNRD2, EMC3, CD247, CD40, SDS, RRS1, TMEM161B, MAD2L2, PHF12, MTMR6, LINGO1, RPL13A, MATCAP2, TUBG2, MEMO1, CSNK1E, ZBTB34, CPT1C, TMEM120B, BNIP2, ZFYVE19, MYH11, RPL35A, TSPAN10,
GSTM3, HABP2, CTNNAL1, USP37, COMT, RAB27A, STAMBP, EIF6, LANCL2, NFX1, ECT2, CZIB, KLK9, N4BP2L2, XPO1, MGAT1, NABP2, CARD11, TERF1, TGFBRAP1, ADD2, DRC3, RRP7A, SAV1, GAL3ST1,
KIAA1191, ARPC1A, ARHGAP24, PTH2R, SWI5, NOL6, TSSK3, LMNA, ELP5, SYN1, ATG10, ZFYVE1, B3GALNT1, EYA2, CLTA, CES4A, PPM1A, RIOK3, SFSWAP, NUDT9, LENEP, PUM3, FKBP3, MRPL1, ATG13,
N4BP2L1, COX15, USP21, PRPF38A, HTR3A, IGF2BP1, WNT9A, DHX30, TAGAP, PSMA1, FAM110A, ASCC2, CCDC22, MPG, NMD3, RAB23, HRAS, SLFN5, PARP8, TIMM17A, DUSP19, GRAMD1A, DHX57, PAPOLG, FGF3,
SCLY, GIT1, FAM20B, PRPF19, MYH4, PLSCR3, CMSS1, GATD1, CXCL13, VPS8, YIPF5, MYG1, LOC102723545, ANAPC4, C17orf58, PLA2G15, CCDC77, RALGPS2, ZC3HC1, GGA2, AVPI1, SMARCC1, GDF5, FNDC7, NANS,
THOC3, NUDT1, OMA1, NCSTN, RAB24, CNOT10, ZNF410, RSPH4A, MPHOSPH6, FRAT1, RPUSD1, TIPIN, SCAMP4, TIMM10B, STMN1, MAGI3, NONO, PEX5, PDLIM5, EXOSC7, CD86, GALNT11, CACNA1H, ERBB3, ENAH,
ROCK2, HK1, ATP6V1B1, CEP290, NIPAL2, VILL, MYNN, RPAP2, RPL18A, CEMIP2, HBS1L, MC4R, STRA8, PRR12, ZSWIM1, MARF1, PITHD1, EIPR1, NLRX1, NCKAP5, SLITRK4, B4GALT6, ARMCX1, POLE3, WDR47,
PTRH2, RABEPK, NUP58, SRPX2, HACD2, RCHY1, EVI2B, RPS8, RPS6KB1, DLG3, NOL12, EPM2AIP1, CTSE, RPL11, REEP6, PTF1A, CYP3A5, DMTN, SUGP2, DEGS2, NUDT15, WDR5, WDR45B, OR1B1, MYPN,
XPO7, ZNF281, DAP3, INTS2, CPSF4, LDOC1, CSGALNACT1, ZNF366, HEATR6, CDK19, FERD3L, DENND4A, FASTKD5, KHK, FIBP, FLJ22184, ACSM2A, GAST, RBCK1, GABRB3, FMO1, ARAF, RNF141, WBP4, DNAJC8,
EZH1, BTN1A1, DHRS1, PPFIA3, JADE1, PIP4K2A, MICAL1, PRKRIP1, PLK4, LIME1, TOMM70, BCL2L14, LYPD6B, NDUFB9, RSRC1, PPP1R9A, RAP2C, RCE1, SERPINA1, PHF14, LSM14A, SLC1A1, MELTF, RTKN, NUCB2,
UBE2I, SYPL2, ATG4A, RPS21, SH3GLB2, PGAP1, HMGCR, XRCC4, FUBP1, KIF2C, KRAS, RITA1, SNX11, ZPR1, PSMB8, XRCC3, AP2S1, DUSP26, TRO, GIPC1, C1orf54, ARHGAP45, SSX2IP, EID3, BNIP3,
CELA1, DSN1, LECT2, BRIX1, TRIB2, GNL1, RAB6A, RALA, TIMM17B, MORC1, IQCB1, TFPT, TTC13, PRICKLE2, TFDP1, RBBP6, FTO, IDNK, ANKRD11, ERLEC1, CAP1, MACIR, CBLN4, GNPAT, RCC1,
RPL24, CEP170B, HERC2, RSPH6A, LRRC25, VIPAS39, RPL8, WNT11, PSMD10, IDO2, CBX7, AKIRIN1, RNASEK, TBC1D14, SGSM1, RPL5, DCAF12, GUK1, MED27, SSBP4, ZSCAN20, AK5, HS6ST3, ICA1, RP9,
NCK2, IL18BP, SLC9A2, RBSN, SGSM2, CBR1, PEX3, GBA2, DCXR, PPP1R12A, TMBIM6, ANKRD49, AMFR, PAK3, EIF3C, MRPL30, CCDC28A, RBM45, BRDT, DNAJC13, ORC5, HGSNAT, VSNL1, AMZ2, NCKAP1,
VTA1, SHMT1, RPS6KA6, YPEL3, CCAR2, BRD7, TSPYL1, SAR1A, TUBB2A, PLEKHF2, TXNDC5, MLLT11, NDUFC2, EEF1G, SART3, SH2D5, RPS3, ZBTB2, ISG20, EVC, TIMM50, MFAP2, ATP12A, ASXL3, PFN2,
TMEM125, RPL27A, CPNE7, ROBO1, TASP1, DUS2, CTPS1, PTPN6, NPAS1, GOLGA7, COX7A2L, CTDSPL2, HINT3, ACER3, PRDM1, BAZ2A, PROC, RARS2, SPATA19, CRTAC1, BCKDK, ZNF426, TBC1D13, CUL5, ACTG1,
BMP15, LUC7L, LEFTY1, LRRC45, RIN2, GLP2R, CCDC181, DNAJC21, RBP3, PDE6A, LRRC7, ANKRD46, PPME1, LZIC, EFTUD2, NPEPPS, RPS23, SPDEF, FAM178B, GET3, UTP4, NAGPA, EIF3L, SDHC, CNOT1,
VPS53, IL27, ZNF2, CDC42EP2, SPATA6, ELL, MED11, KLHL10, DYNLL1, RHEBL1, PTPDC1, TRRAP, GRHL1, KIAA0513, GOLT1A, BCL11B, UNC119, BID, DENND1C, TWF2, NOX4, FBP1, MEGF6, RAB6B, ANKRD10,
ABCB10, AP5M1, DPF1, PGAM5, F13B, SDHA, UBE4A, NLRP5, ESRP1, RSU1, H2AZ1, TPST1, APBB3, YBX1, SENP3, CD2BP2, PGM2, CNTNAP2, SULF2, ANPEP, ARHGEF6, ADCK1, CHRM3, TAF1A, TTC8,
MOAP1, HSD3B2, ZFAND6, ARMCX2, IL6R, CARHSP1, MTARC1, SIGLECL1, BAMBI, AGBL4, ACVR1B, SLC26A2, C12orf57, XKR4, TMEM39B, ABHD14B, MYOF, FRMD8, GPR68, TRIM63, GRHPR, CEP63, CDO1, GART, TMEM179,
RAB27B, CRK, STXBP5, TBCB, HTATIP2, SEM1, CHRM2, ABI2, ANKRD13C, HIRIP3, PLEKHG1
